Gene-disease associations from all sources, text mining included, DisGeNET
Organism: Homo sapiens

Spastic paraparetic gait: KIF5A
Spastic paraplegia 13, autosomal dominant: HSPD1
Spastic paraplegia 15, autosomal recessive: ZFYVE26, SPG11, SPAST
Spastic paraplegia 25, autosomal recessive: SPG25
Spastic paraplegia 3, autosomal dominant: ATL1, SPAST, REEP1
Spastic paraplegia 8, autosomal dominant: WASHC5, SPAST
Spasticity of facial muscles: ALS2
Spasticity of pharyngeal muscles: ALS2
Spatulate ribs: COMP
Spatulate thumbs: FLNB, CHST3, B3GAT3
Special Senses Disorders: PDYN
Specific Learning Disorder: PIK3C3, ADHD5
Specific allergy (drug): IL13
Specific developmental disorders of speech and language: FOXP2
Specific disorders of sleep of non-organic origin: GHRH, GHRHR, CLOCK
Specific pneumococcal antibody deficiency: PIK3CD
Speckled corneal dystrophy: PIKFYVE
Spectrin-associated autosomal recessive cerebellar ataxia: SPTBN2
Speech and language abnormalities: FOXP1, FOXP2
Speech dysfunction: GRIN2A
Speech impairment: TRPV4, PDGFRB, RALA
Sperm Motility Measurement: ERBB4
Sperm head anomaly: GBA2, DNAH6
Sperm mid-piece anomaly: PMFBP1, SUN5, WDR66
Sperm tail anomaly: ARMC2, WDR66, NANOS1
Spermatocele: CCND1, HNF1B, VHL, SLC26A3, SLC9A3
Spermatogenic Failure 7: CATSPER1, STRC, CATSPER2, CKMT1B
Spermatozoa abnormal: FSHB, PPP2R3C
Spherocytosis: ANK1, EPB42, SLC4A1, SPTA1, SPTB
Spherocytosis, Type 4: SLC4A1
Spherocytosis, Type 5: EPB42, HGF
Spheroid body myopathy: MYOT
Spherophakia: LTBP2, ADAMTS17
Sphincter of Oddi Dyskinesia: CFTR, PRSS1, SPINK1, CTRC
Spider hemangioma: SLC37A4, GPR35, MST1, TCF4
Spina Bifida, Folate-Sensitive: LRP6, MTHFR, PAX3, MTHFD1L, VANGL2
Spina Bifida, Open: CHRNA7, GFAP, AFP, MEFV, PTCH1
Spina Bifida, X-Linked: LRP6, MTHFR, PAX3, MTHFD1L, VANGL2
Spina bifida of cervical region: DACT1
Spinal Cord Vascular Diseases: TIMP1
